Organism: Homo sapiens
Source: Harmonizome dataset Pathway Commons Protein-Protein Interactions
Set type: interacting protein
Association: protein-protein associations from low-throughput or high-throughput protein-protein interaction data
Measurement: association by data aggregation

Genes (6):
- APP (amyloid beta precursor protein)
- DISC1 (DISC1 scaffold protein)
- GNPTG (N-acetylglucosamine-1-phosphate transferase subunit gamma)
- NRF1 (nuclear respiratory factor 1)
- UBC (ubiquitin C)
- MAPK1 (mitogen-activated protein kinase 1)

Set: GNPTAB
N-acetylglucosamine-1-phosphate transferase, alpha and beta subunits. This gene encodes two of three subunit types of the membrane-bound enzyme N-acetylglucosamine-1-phosphotransferase, a heterohexameric complex composed of two alpha, two beta, and two gamma subunits. The encoded protein is proteolytically cleaved at the Lys928-Asp929 bond to yield mature alpha and beta polypeptides while the gamma subunits are the product of a distinct gene (GeneID 84572). In the Golgi apparatus, the heterohexameric complex catalyzes the first step in the synthesis of mannose 6-phosphate recognition markers on certain oligosaccharides of newly synthesized lysosomal enzymes. These recognition markers are essential for appropriate trafficking of lysosomal enzymes. Mutations in this gene have been associated with both mucolipidosis II and mucolipidosis IIIA.[provided by RefSeq, May 2010] (NCBI Entrez Gene Database, 79158)
Link: http://www.ncbi.nlm.nih.gov/gene/79158
